# osteogenesis imperfecta type 8

Organism: Mus musculus
Source: Alliance of Genome Resources disease annotations
Evidence codes: IEA electronic annotation; TAS traceable author statement

An osteogenesis imperfecta that has material basis in mutation in the P3H1 gene on chromosome 1p34.2.

Associated genes (1):
- P3h1 (prolyl 3-hydroxylase 1): implicated, TAS (P3h1<tm1Dgen>) PMID:20363744 | implicated via orthology, IEA based on P3H1 (Hsa), p3h1 (Dre)

Identifier: DOID:0110336
Synonyms: OI8; OI, TYPE VIII; osteogenesis imperfecta type VIII; P3H1-RELATED CONDITION
Parent terms: is a autosomal recessive disease; is a osteogenesis imperfecta
